benzodiazepine receptor binding
Mus musculus, Gene Ontology annotations

Binding to a peripheral benzodiazepine receptor (PBR).

Identifier: GO:0030156
Parent terms: is a signaling receptor binding
Aspect: molecular function
Evidence codes: IBA biological aspect of ancestor; IEA electronic annotation; ISO sequence orthology

Genes annotated directly (3):
- Dbi (diazepam binding inhibitor): enables, ISO
- Rimbp3 (RIMS binding protein 3): enables, IBA
- Tspoap1 (TSPO associated protein 1): enables, IBA; IEA; ISO
